Organism: Homo sapiens
Source: PathWhiz, Enrichment Map gene sets

Genes (8):
- ACAA2 (acetyl-CoA acyltransferase 2)
- ACADM (acyl-CoA dehydrogenase medium chain)
- ACSM1 (acyl-CoA synthetase medium chain family member 1)
- ECHS1 (enoyl-CoA hydratase, short chain 1)
- HADH (hydroxyacyl-CoA dehydrogenase)
- HADHA (hydroxyacyl-CoA dehydrogenase trifunctional multienzyme complex subunit alpha)
- HADHB (hydroxyacyl-CoA dehydrogenase trifunctional multienzyme complex subunit beta)
- SLC25A20 (solute carrier family 25 member 20)

Pathway: Mitochondrial Beta-Oxidation of Medium Chain Saturated Fatty Acids
Identifier: PW000172
